Organism: Homo sapiens
Source: Harmonizome dataset DisGeNET Gene-Disease Associations
Set type: disease
Association: gene-disease associations curated from genetic association studies
Measurement: genetic association by data aggregation from genome-wide association and other genetic association studies

Genes (16):
- PAX9 (paired box 9)
- WNT10B (Wnt family member 10B)
- IRX5 (iroquois homeobox 5)
- ZNF22 (zinc finger protein 22)
- MSX1 (msh homeobox 1)
- FOXP1 (forkhead box P1)
- AXIN2 (axin 2)
- LRP6 (LDL receptor related protein 6)
- NOL11 (nucleolar protein 11)
- EDA (ectodysplasin A)
- LTBP3 (latent transforming growth factor beta binding protein 3)
- WNT10A (Wnt family member 10A)
- CACNA1S (calcium voltage-gated channel subunit alpha1 S)
- BCL2L14 (BCL2 like 14)
- GREM2 (gremlin 2, DAN family BMP antagonist)
- ARHGAP15 (Rho GTPase activating protein 15)

Set: Tooth Agenesis
A tooth disease characterized by failure to develop on or more missing teeth. (Human Disease Ontology, DOID_0050591)
Link: https://www.disgenet.org/browser/0/1/0/C1835492
